# GOCC_NURF_COMPLEX

Organism: Homo sapiens
Source: MSigDB 2026.2.Hs, GO cellular component

NURF complex

Members (7):
- BACC1 (BPTF associated chromatin complex component 1)
- BPTF (bromodomain PHD finger transcription factor)
- HMGXB4 (HMG-box containing 4)
- RBBP4 (RB binding protein 4, chromatin remodeling factor)
- RBBP7 (RB binding protein 7, chromatin remodeling factor)
- SMARCA1 (SNF2 related chromatin remodeling ATPase 1)
- SMARCA5 (SNF2 related chromatin remodeling ATPase 5)

Exact source: GO:0016589
